# muscular dystrophy, limb-girdle, autosomal dominant 4

Organism: Homo sapiens
Source: GenCC gene-disease validity submissions

Genes (1):
- CAPN3 (calpain 3): moderate (autosomal dominant, Ambry Genetics); strong (autosomal dominant, Labcorp Genetics (formerly Invitae)) PMID:240268 PMID:9150160; definitive (autosomal dominant, Natera); supportive (autosomal dominant, Orphanet) PMID:28881388

Identifier: MONDO:0029133
